Relations of Homo sapiens VCP in MSigDB transcription factor motif sets, through Pathway Commons

VCP has its expression controlled by ATF6; FOXL1; MAFG; NFE2L1; NFE2L2; NR3C1; PCBP1; TFCP2; ZBTB14.